# granulocyte chemotaxis (GO:0071621)

Organism: Danio rerio
Source: FishEnrichr library GO Biological Process GeneRIF Predicted zscore
Set type: genes predicted for the term from their co-expression with genes already linked to it

Genes (59):
cyp19a1a, ly86, reep6, aicda, ptmaa, tnfrsf1a, twsg1a, fgf1a, inpp5d, spi1b, ponzr1, ifng1r, cc2d2a, pth4, hsp70.3, gadd45ba, cybb, cebp1, sdc4, nr5a1a, scinlb, elovl5, mthfd1a, pth1b, LOC100149700,
avpr1ab, gdnfa, mtf1, ccm2, tmem41b, mpx, cap1, tfpi2, egfra, nphs1, fosl2, fgf23, cxcl11.8, hsp90aa1.2, pax3b, pcdh15a, wasb, xbp1, jdp2b, gcgrb, cebpa, asic1a, mboat4, cxcr4b, mul2,
tgfb1a, adgrg1, fosab, crispld2, scube1, dnaaf11, hcrt, mmp25b, cyp21a2
